# axis elongation

Organism: Rattus norvegicus
Source: Gene Ontology annotations
Aspect: biological process
Evidence codes: ISO sequence orthology

The developmental growth that results in the elongation of a line that defines polarity or symmetry in an anatomical structure.

Genes annotated directly (4):
- Wnt5a (Wnt family member 5A): acts upstream of or within, ISO
- Lrp6 (LDL receptor related protein 6): acts upstream of or within, ISO
- Ptk7 (protein tyrosine kinase 7): acts upstream of or within, ISO
- Prickle1 (prickle planar cell polarity protein 1): involved in, ISO

Further genes annotated to more specific terms (28):
Yap1, Vangl2, Spry1, Tmtc3, Trim28, Bmp4, Areg, Sox9, Fgf10, Sfrp2, Spry2, Tfap2c, Zfp568, Zfp84, Sfrp5, Esr1, Sfrp1, Fgf1, Fgfr2, Med12, Wnt11, Shh, Hoxd13, Tnc, Rdh10,
Wnt3a, Tgfb1, Med1

Identifier: GO:0003401
Parent terms: is a developmental growth involved in morphogenesis
Child terms with annotated genes: convergent extension involved in axis elongation (9); bud dilation involved in lung branching (1); branch elongation of an epithelium (19); axis elongation involved in somitogenesis (4)
